# CDK5

Organism: Homo sapiens
Source: Enrichr library BioPlex 2017
Set type: proteins that physically interact with the named protein or belong to its complex
Resource: http://bioplex.hms.harvard.edu/

Genes (17):
CCND2, CDK20, CDK3, CCNA2, CCNI2, CDK5R1, CNPPD1, CDK14, CCND3, CDKN1B, AURKC, CCNE1, CABLES1, FIBP, C2CD5, CCND1, CCNB1
